Organism: Mus musculus
Source: Gene Ontology annotations
Aspect: biological process
Evidence codes: IEA electronic annotation; ISO sequence orthology

Genes annotated directly (3):
- Ehf (ets homologous factor): involved in, ISO; IEA
- Spry1 (sprouty RTK signaling antagonist 1): involved in, ISO; IEA
- Nos3 (nitric oxide synthase 3, endothelial cell): involved in, ISO

GO term: endothelial tube formation
The developmental process pertaining to the initial formation of an endothelial tube.
Identifier: GO:0120331
Parent terms: is a epithelial tube formation; part of endothelial tube morphogenesis
